Organism: Homo sapiens
Source: Harmonizome dataset ENCODE Transcription Factor Targets (part 4 of 4)
Set type: transcription factor
Association: target gene-transcription factor associations by binding of transcription factor near transcription start site of gene
Measurement: transcription factor DNA-binding by ChIP-seq

Genes, continued:
PIK3R2, PIK3R3, PIK3R4, PIK3R5, PIK3R6, PIKFYVE, PILRA, PILRB, PIM1, PIM2, PIN1, PINK1, PINX1, PIP4K2A, PIP4K2B, PIP4K2C, PIP5K1A, PIP5K1B, PIP5K1C, PIP5KL1, PIPOX, PIR, PIR-FIGF, PISD, PISRT1,
PITHD1, PITPNA, PITPNB, PITPNC1, PITPNM1, PITRM1, PITX1, PIWIL4, PJA1, PJA2, PJVK, PKD1L2, PKD1L3, PKD2L2, PKDCC, PKIA, PKIB, PKIG, PKLR, PKM, PKMYT1, PKN1, PKN2, PKN3, PKNOX1,
PKP2, PKP4, PLA1A, PLA2G12A, PLA2G15, PLA2G1B, PLA2G2D, PLA2G4C, PLA2G4F, PLA2G5, PLA2G6, PLAA, PLAC1, PLAC8, PLAC8L1, PLAG1, PLAGL1, PLAGL2, PLAUR, PLBD2, PLCD1, PLCD3, PLCG1, PLCG2, PLCL2,
PLCXD2, PLD1, PLD3, PLD6, PLEC, PLEK, PLEKHA2, PLEKHA3, PLEKHA4, PLEKHA5, PLEKHA6, PLEKHA8, PLEKHA8P1, PLEKHB1, PLEKHB2, PLEKHF1, PLEKHF2, PLEKHG1, PLEKHG2, PLEKHG3, PLEKHG4, PLEKHG5, PLEKHH1, PLEKHH2, PLEKHH3,
PLEKHJ1, PLEKHM1, PLEKHM1P1, PLEKHM2, PLEKHM3, PLEKHN1, PLEKHO1, PLEKHO2, PLEKHS1, PLET1, PLGRKT, PLIN1, PLIN2, PLIN3, PLK1, PLK2, PLK3, PLK4, PLN, PLOD1, PLOD3, PLP2, PLPBP, PLPP1, PLPP3,
PLPP6, PLPPR3, PLRG1, PLS1, PLSCR1, PLSCR2, PLSCR3, PLSCR5, PLTP, PLVAP, PLXDC1, PLXDC2, PLXNA3, PLXNB3, PLXND1, PM20D2, PMAIP1, PMEL, PMF1, PMF1-BGLAP, PMFBP1, PMM1, PMM2, PMPCA, PMPCB,
PMS1, PMS2, PMS2P1, PMS2P2, PMS2P3, PMS2P4, PMS2P5, PMVK, PNISR, PNKD, PNKP, PNLDC1, PNMA1, PNMA3, PNMA5, PNMA8A, PNMA8B, PNMT, PNN, PNO1, PNP, PNPLA1, PNPLA2, PNPLA3, PNPLA4,
PNPLA6, PNPLA7, PNPLA8, PNPO, PNRC1, PNRC2, POC1A, POC1B, POC1B-GALNT4, POC5, PODN, PODNL1, PODXL, POFUT1, POFUT2, POFUT3, POFUT4, POGK, POGLUT1, POGLUT2, POGLUT3, POGZ, POLA1, POLA2, POLB,
POLD1, POLD2, POLD3, POLD4, POLDIP2, POLDIP3, POLE2, POLE3, POLG, POLG2, POLH, POLI, POLK, POLL, POLM, POLN, POLQ, POLR1A, POLR1B, POLR1C, POLR1D, POLR1E, POLR1G, POLR2A, POLR2B,
POLR2C, POLR2D, POLR2E, POLR2F, POLR2G, POLR2H, POLR2I, POLR2J, POLR2J4, POLR2K, POLR2L, POLR2M, POLR3A, POLR3B, POLR3C, POLR3D, POLR3E, POLR3F, POLR3G, POLR3GL, POLR3H, POLR3K, POLRMT, POM121, POM121L10P,
POM121L1P, POM121L4P, POM121L9P, POMK, POMP, POMT1, POMT2, PON2, PON3, POP1, POP4, POP7, POPDC1, POR, POT1, POTEG, POU2AF1, POU2F1, POU2F2, POU2F3, POU4F1, POU4F2, POU4F3, POU5F2, POU6F1,
PPA1, PPA2, PPAN, PPAN-P2RY11, PPARA, PPARD, PPARGC1B, PPAT, PPBPP2, PPCDC, PPDPF, PPEF2, PPFIA1, PPFIA3, PPFIBP1, PPFIBP2, PPHLN1, PPIA, PPIB, PPID, PPIE, PPIEL, PPIF, PPIG, PPIH,
PPIL1, PPIL2, PPIL3, PPIL4, PPIL6, PPIP5K2, PPM1B, PPM1D, PPM1E, PPM1F, PPM1G, PPM1H, PPM1J, PPM1K, PPM1L, PPM1M, PPM1N, PPME1, PPOX, PPP1CA, PPP1CB, PPP1CC, PPP1R10, PPP1R12A, PPP1R12B,
PPP1R12C, PPP1R13B, PPP1R13L, PPP1R14A, PPP1R14B, PPP1R15A, PPP1R15B, PPP1R16A, PPP1R2, PPP1R21, PPP1R26, PPP1R27, PPP1R35, PPP1R37, PPP1R3B, PPP1R3D, PPP1R3E, PPP1R3F, PPP1R7, PPP1R8, PPP1R9B, PPP2CA, PPP2CB, PPP2R1A, PPP2R1B,
PPP2R2A, PPP2R2B, PPP2R2C, PPP2R2D, PPP2R3B, PPP2R3C, PPP2R5A, PPP2R5B, PPP2R5C, PPP2R5D, PPP2R5E, PPP3CA, PPP3CB, PPP3CC, PPP3R1, PPP4C, PPP4R1, PPP4R2, PPP4R3A, PPP4R3B, PPP4R4, PPP5C, PPP6C, PPP6R1, PPP6R2,
PPP6R3, PPRC1, PPT1, PPTC7, PPWD1, PQBP1, PRADC1, PRAM1, PRAME, PRAMEF8, PRC1, PRCC, PRCD, PRCP, PRDM1, PRDM10, PRDM10-DT, PRDM15, PRDM2, PRDM4, PRDM6, PRDM8, PRDX1, PRDX2, PRDX3,
PRDX4, PRDX5, PRDX6, PRECSIT, PRELID1, PRELID2, PRELID3A, PRELID3B, PREP, PREPL, PREX1, PRF1, PRG1, PRG3, PRICKLE1, PRICKLE2, PRICKLE3, PRICKLE4, PRIM1, PRIM2, PRIMPOL, PRKAA1, PRKAB1, PRKAB2, PRKACB,
PRKAG1, PRKAR1A, PRKAR1B, PRKAR2A, PRKAR2B, PRKCB, PRKCD, PRKCE, PRKCG, PRKCH, PRKCI, PRKCQ, PRKCSH, PRKCZ, PRKD2, PRKD3, PRKDC, PRKN, PRKRA, PRKRIP1, PRKX, PRLR, PRMT1, PRMT2IP, PRMT3,
PRMT5, PRMT6, PRMT7, PRMT8, PRMT9, PRND, PRNP, PROCA1, PROCR, PRODH2, PROKR1, PRORP, PRORSD1P, PROS1, PROSER1, PROSER2, PROSER3, PROX1, PRP4K, PRPF18, PRPF19, PRPF3, PRPF31, PRPF38A, PRPF38B,
PRPF39, PRPF4, PRPF40A, PRPF40B, PRPF6, PRPF8, PRPH, PRPS2, PRPSAP1, PRPSAP2, PRR11, PRR12, PRR13, PRR14, PRR14L, PRR16, PRR19, PRR25, PRR5, PRR7, PRRC1, PRRC2A, PRRC2C, PRRG1, PRRG2,
PRRG4, PRRT1, PRRT2, PRRT3, PRRT4, PRRX1, PRSS12, PRSS21, PRSS27, PRSS30P, PRSS42P, PRSS43P, PRSS44P, PRSS45P, PRSS48, PRSS57, PRSS8, PRTFDC1, PRTG, PRTN3, PRUNE1, PRXL2A, PRXL2B, PRXL2C, PSAP,
PSAT1, PSCA, PSD, PSD4, PSEN1, PSEN2, PSENEN, PSIP1, PSMA1, PSMA2, PSMA3, PSMA3-AS1, PSMA4, PSMA5, PSMA6, PSMA7, PSMB1, PSMB10, PSMB2, PSMB3, PSMB4, PSMB5, PSMB6, PSMB7, PSMC1,
PSMC2, PSMC3, PSMC3IP, PSMC4, PSMC5, PSMC6, PSMD1, PSMD10, PSMD11, PSMD12, PSMD13, PSMD14, PSMD2, PSMD3, PSMD4, PSMD5, PSMD6, PSMD7, PSMD8, PSMD9, PSME2, PSME3, PSME3IP1, PSME4, PSMG1,
PSMG2, PSMG3, PSMG4, PSORS1C2, PSPC1, PSPH, PSPN, PSRC1, PSTK, PSTPIP2, PTAR1, PTBP1, PTBP2, PTBP3, PTCD1, PTCD2, PTCD3, PTCH1, PTCH2, PTCRA, PTDSS1, PTDSS2, PTEN, PTER, PTGDR2,
PTGDS, PTGER1, PTGER3, PTGER4, PTGES2, PTGES3, PTGFRN, PTGIR, PTGR1, PTGR2, PTH2, PTH2R, PTHLH, PTK2, PTK2B, PTK6, PTMA, PTMS, PTOV1, PTP4A1, PTP4A2, PTPDC1, PTPMT1, PTPN1, PTPN11,
PTPN12, PTPN13, PTPN14, PTPN18, PTPN2, PTPN21, PTPN22, PTPN23, PTPN3, PTPN4, PTPN6, PTPN7, PTPN9, PTPRC, PTPRCAP, PTPRG, PTPRH, PTPRJ, PTPRN, PTPRR, PTPRS, PTPRU, PTRH1, PTRH2, PTRHD1,
PTS, PTTG1, PTTG1IP, PUDP, PUF60, PUM1, PUM2, PUM3, PURA, PURB, PURG, PUS1, PUS10, PUS3, PUS7, PUS7L, PUSL1, PVR, PVT1, PWP1, PWP2, PWWP2A, PXK, PXMP4, PXN,
PXT1, PXYLP1, PYCARD, PYCR1, PYCR2, PYCR3, PYDC1, PYGB, PYGM, PYGO2, PYHIN1, PYROXD1, PYURF, QARS, QDPR, QKI, QNG1, QPCTL, QPRT, QRICH1, QRSL1, QSER1, QSOX1, QSOX2, QTMAN,
QTRT1, QTRT2, R3HCC1, R3HCC1L, R3HDM1, R3HDM2, R3HDM4, RAB10, RAB11A, RAB11B, RAB11FIP1, RAB11FIP2, RAB11FIP3, RAB11FIP5, RAB12, RAB13, RAB14, RAB18, RAB19, RAB1A, RAB1B, RAB20, RAB21, RAB22A, RAB23,
RAB24, RAB26, RAB27A, RAB28, RAB29, RAB2A, RAB2B, RAB30, RAB31, RAB32, RAB33A, RAB33B, RAB34, RAB35, RAB36, RAB37, RAB38, RAB39A, RAB3A, RAB3B, RAB3D, RAB3GAP1, RAB3GAP2, RAB3IL1, RAB3IP,
RAB40B, RAB40C, RAB42, RAB43, RAB4A, RAB4B, RAB4B-EGLN2, RAB5A, RAB5B, RAB5C, RAB5IF, RAB6A, RAB7A, RAB8A, RAB8B, RAB9A, RABAC1, RABEP1, RABEP2, RABEPK, RABGAP1, RABGAP1L, RABGEF1, RABGGTA, RABGGTB,
RABIF, RABL3, RABL6, RAC1, RAC2, RAC3, RACGAP1, RACK1, RAD1, RAD17, RAD18, RAD21, RAD21-AS1, RAD21L1, RAD23A, RAD23B, RAD50, RAD51, RAD51AP1, RAD51AP2, RAD51B, RAD51C, RAD52, RAD54B, RAD54L,
RAD9A, RAD9B, RADIL, RADX, RAE1, RAET1E, RAET1K, RAF1, RAG2, RAI1, RAI14, RALA, RALB, RALBP1, RALGAPA1, RALGAPA2, RALGAPB, RALGDS, RALGPS1, RALGPS2, RALY, RALYL, RAMAC, RAMP1, RAMP2,
RAN, RANBP1, RANBP10, RANBP17, RANBP2, RANBP3, RANBP6, RANBP9, RANGAP1, RAP1A, RAP1B, RAP1GAP, RAP1GDS1, RAP2A, RAP2B, RAP2C, RAPGEF1, RAPGEF2, RAPGEF3, RAPGEF6, RAPGEFL1, RARA, RARS1, RASA1, RASA2,
RASA3, RASA4CP, RASAL1, RASAL2, RASAL3, RASD1, RASEF, RASGEF1C, RASGRF2, RASGRP1, RASGRP2, RASGRP4, RASIP1, RASL11A, RASL11B, RASL12, RASSF1, RASSF2, RASSF3, RASSF4, RASSF6, RASSF7, RASSF8, RAVER1, RAVER2,
RB1, RB1CC1, RBAK, RBAK-RBAKDN, RBBP4, RBBP5, RBBP6, RBBP7, RBBP8, RBBP9, RBCK1, RBFA, RBFOX2, RBIS, RBKS, RBL1, RBL2, RBM10, RBM11, RBM12, RBM12B, RBM12B-AS1, RBM14, RBM14-RBM4, RBM15,
RBM15B, RBM17, RBM18, RBM19, RBM20, RBM22, RBM23, RBM24, RBM25, RBM26, RBM27, RBM28, RBM3, RBM33, RBM34, RBM38, RBM39, RBM4, RBM41, RBM42, RBM43, RBM45, RBM47, RBM48, RBM4B,
RBM5, RBM6, RBM7, RBM8A, RBMS2, RBMS3, RBMX, RBMXL1, RBP3, RBP4, RBPJ, RBPJL, RBPMS, RBPMS2, RBSN, RBX1, RC3H1, RC3H2, RCAN1, RCAN2, RCAN3, RCAN3AS, RCBTB1, RCBTB2, RCC1,
RCC2, RCCD1, RCE1, RCHY1, RCL1, RCN1, RCN2, RCN3, RCOR1, RCOR3, RCSD1, RCVRN, RDH10, RDH11, RDH12, RDH5, RDM1, RDX, REC8, RECK, RECQL, RECQL4, REDIC1, REEP3, REEP4,
REEP5, REEP6, REL, RELA, RELB, RELCH, RELL1, RELL2, RELN, RELT, REPIN1, REPS1, REPS2, RER1, RERE, RESF1, REST, RETREG2, RETREG3, RETSAT, REV1, REV3L, REX1BD, REXO1, REXO2,
REXO4, RFC1, RFC2, RFC3, RFC4, RFC5, RFESD, RFFL, RFK, RFPL3, RFPL4B, RFT1, RFTN1, RFTN2, RFWD3, RFX1, RFX2, RFX3, RFX5, RFX7, RFXANK, RFXAP, RGCC, RGL1, RGL2,
RGMB, RGN, RGP1, RGPD5, RGPD8, RGS1, RGS10, RGS11, RGS13, RGS16, RGS19, RGS2, RGS3, RGS5, RGS6, RGS9, RGS9BP, RHAG, RHBDD1, RHBDD2, RHBDD3, RHBDF2, RHBDL1, RHCE, RHCG,
RHD, RHEB, RHEBL1, RHEX, RHNO1, RHOA, RHOB, RHOBTB1, RHOBTB2, RHOBTB3, RHOC, RHOF, RHOG, RHOH, RHOJ, RHOQ, RHOT1, RHOT2, RHOU, RHOV, RHPN1, RHPN1-AS1, RIBC1, RIBC2, RIC1,
RIC3, RIC8A, RIC8B, RICTOR, RIDA, RIF1, RIGI, RIIAD1, RILP, RILPL2, RIMBP3, RIMOC1, RIMS3, RIN1, RIN3, RING1, RINT1, RIOK1, RIOK2, RIOK3, RIOX1, RIOX2, RIPK1, RIPK2, RIPK3,
RIPK4, RIPOR1, RIPOR2, RIPOR3, RIT1, RITA1, RLBP1, RLF, RLIG1, RLIM, RLN3, RMC1, RMDN1, RMDN2, RMDN3, RMI1, RMI2, RMND1, RMND5A, RMND5B, RMP64, RMRP, RNASE4, RNASE6, RNASEH1,
RNASEH2A, RNASEH2B, RNASEK, RNASEK-C17orf49, RNASEL, RNASET2, RND1, RND2, RND3, RNF10, RNF103, RNF11, RNF111, RNF113A, RNF114, RNF115, RNF121, RNF122, RNF123, RNF125, RNF126, RNF13, RNF130, RNF135, RNF138,
RNF139, RNF14, RNF141, RNF144A, RNF144B, RNF145, RNF146, RNF149, RNF151, RNF157, RNF166, RNF167, RNF168, RNF169, RNF17, RNF170, RNF180, RNF181, RNF182, RNF185, RNF187, RNF19A, RNF19B, RNF2, RNF207,
RNF213, RNF214, RNF215, RNF216, RNF216P1, RNF217, RNF224, RNF24, RNF25, RNF26, RNF31, RNF32, RNF32-DT, RNF34, RNF38, RNF4, RNF41, RNF43, RNF44, RNF5, RNF5P1, RNF6, RNF7, RNF8, RNFT1,
RNFT2, RNGTT, RNH1, RNLS, RNMT, RNPC3, RNPEP, RNPEPL1, RNPS1, RNU11, RNU12, RNU4ATAC, RNU5F-1, RNU6ATAC, ROBO2, ROBO3, ROCK1, ROCK1P1, ROCK2, ROGDI, ROM1, ROMO1, ROPN1L, ROR2, RORA,
RORB, RP2, RP9, RP9P, RPA1, RPA2, RPA3, RPAIN, RPAP1, RPAP2, RPAP3, RPE, RPF1, RPF2, RPGR, RPGRIP1L, RPH3A, RPIA, RPL10, RPL11, RPL13, RPL13A, RPL13AP20, RPL13AP5, RPL13AP6,
RPL14, RPL15, RPL18, RPL18A, RPL19, RPL21, RPL21P28, RPL22, RPL22L1, RPL23, RPL23A, RPL23AP32, RPL23AP53, RPL24, RPL26, RPL26L1, RPL27, RPL27A, RPL29, RPL3, RPL30, RPL31, RPL32, RPL32P3, RPL34,
RPL35, RPL35A, RPL36, RPL36A, RPL36A-HNRNPH2, RPL36AL, RPL37, RPL37A, RPL38, RPL39, RPL39L, RPL3L, RPL4, RPL41, RPL5, RPL6, RPL7, RPL7A, RPL7L1, RPL9, RPLP0, RPLP1, RPLP2, RPN1, RPN2,
RPP14, RPP21, RPP25, RPP25L, RPP30, RPP38, RPP38-DT, RPP40, RPPH1, RPRD1A, RPRD1B, RPRD2, RPRM, RPRML, RPS10, RPS10-NUDT3, RPS10P7, RPS11, RPS12, RPS13, RPS14, RPS15, RPS15A, RPS16, RPS19,
RPS19BP1, RPS2, RPS20, RPS21, RPS23, RPS24, RPS25, RPS26, RPS27, RPS27A, RPS27L, RPS28, RPS29, RPS3, RPS3A, RPS5, RPS6KA1, RPS6KA3, RPS6KA4, RPS6KA5, RPS6KB1, RPS6KB2, RPS6KC1, RPS7, RPS7P5,
RPS8, RPS9, RPSA, RPSA2, RPTOR, RPUSD1, RPUSD2, RPUSD3, RPUSD4, RRAD, RRAGA, RRAGB, RRAGC, RRAS, RRBP1, RREB1, RRM1, RRM2, RRM2B, RRN3, RRN3P2, RRN3P3, RRP1, RRP12, RRP15,
RRP1B, RRP36, RRP7A, RRP8, RRP9, RRS1, RS1, RSAD1, RSBN1, RSBN1L, RSF1, RSL1D1, RSL24D1, RSPH1, RSPH14, RSPH3, RSPH4A, RSPH9, RSPRY1, RSRC1, RSRC2, RSRP1, RSU1, RTBDN, RTCA,
RTCB, RTEL1, RTEL1-TNFRSF6B, RTF1, RTF2, RTKN, RTL1, RTL10, RTL6, RTL8A, RTL8C, RTN2, RTN3, RTN4, RTN4IP1, RTN4R, RTP3, RTP4, RTRAF, RTTN, RUBCN, RUBCNL, RUFY1, RUFY2, RUFY3,
RUMY2, RUNDC1, RUNX1, RUNX2, RUNX3, RUSC1-AS1, RUSC2, RUSF1, RUVBL1, RUVBL2, RWDD1, RWDD2A, RWDD2B, RWDD3, RWDD4, RXFP3, RXFP4, RYBP, RYK, RYR1, RYR3, S100A1, S100A11, S100A13, S100A2,
S100A4, S100P, S100PBP, S100Z, S1PR1, S1PR2, S1PR4, S1PR5, SAA1, SAA2, SAA2-SAA4, SAA3P, SAAL1, SAC3D1, SACK1A, SACK1C, SACK1D, SACK1G, SACK1H, SACM1L, SACS, SAE1, SAFB, SAFB2, SAGE1,
SALL1, SAMD1, SAMD10, SAMD11, SAMD12, SAMD12-AS1, SAMD13, SAMD14, SAMD15, SAMD4A, SAMD4B, SAMD5, SAMD8, SAMD9L, SAMHD1, SAMM50, SAMSN1, SAMTOR, SANBR, SAP130, SAP18, SAP30, SAPCD2, SAR1A, SAR1B,
SARAF, SARM1, SARNP, SARS1, SARS2, SART1, SART3, SASS6, SAT1, SATB2, SAV1, SAXO2, SAXO4, SAXO5, SAYSD1, SBDS, SBDSP1, SBF1, SBK3, SBNO1, SBNO2, SC5D, SCAF1, SCAF11, SCAF4,
SCAF8, SCAI, SCAMP1, SCAMP2, SCAMP3, SCAMP4, SCAND1, SCAND2P, SCAP, SCAPER, SCARA5, SCARB1, SCARB2, SCARNA13, SCARNA16, SCARNA17, SCARNA2, SCARNA20, SCARNA27, SCARNA9L, SCCPDH, SCD, SCD5, SCFD1, SCFD2,
SCG2, SCG3, SCG5, SCGB1C1, SCGB2A1, SCGN, SCIMP, SCIN, SCLT1, SCMH1, SCML1, SCML2, SCN1B, SCN2A, SCN2B, SCN3A, SCN8A, SCN9A, SCNM1, SCNN1G, SCO1, SCO2, SCP2, SCPEP1, SCRIB,
SCRN1, SCRN2, SCRN3, SCRT1, SCRT2, SCUBE3, SCYL2, SCYL3, SDAD1, SDC3, SDC4, SDCBP, SDCBP2, SDCCAG8, SDE2, SDF2, SDF2L1, SDF4, SDHA, SDHAF1, SDHAF2, SDHAF3, SDHAF4, SDHAP1, SDHAP3,
SDHB, SDHD, SDK1, SDR39U1, SDR42E1, SDSL, SEC11A, SEC11C, SEC13, SEC14L1, SEC14L4, SEC14L5, SEC16A, SEC16B, SEC22A, SEC22B, SEC22C, SEC23A, SEC23B, SEC23IP, SEC24A, SEC24B, SEC24B-AS1, SEC24C, SEC24D,
SEC31A, SEC31B, SEC61A1, SEC61A2, SEC61B, SEC61G, SEC62, SEC63, SECISBP2, SECISBP2L, SEH1L, SEL1L, SEL1L3, SELENBP1, SELENOF, SELENOH, SELENOI, SELENOK, SELENOM, SELENOO, SELENOP, SELENOT, SELENOW, SELPLG, SEM1,
SEMA3A, SEMA3C, SEMA3G, SEMA4A, SEMA4B, SEMA4C, SEMA4F, SEMA5B, SEMA6A, SEMA6B, SEMA6C, SEMA7A, SENP1, SENP2, SENP3, SENP3-EIF4A1, SENP5, SENP6, SENP7, SENP8, SEPHS1, SEPHS2, SEPSECS, SEPT5-GP1BB, SEPTIN1,
SEPTIN10, SEPTIN11, SEPTIN2, SEPTIN4, SEPTIN5, SEPTIN6, SEPTIN7, SEPTIN7P2, SEPTIN9, SERAC1, SERBP1, SERF1A, SERF2, SERF2-C15ORF63, SERGEF, SERHL, SERHL2, SERINC1, SERINC2, SERINC3, SERINC4, SERINC5, SERP1, SERPINB1, SERPINB12,
SERPINB2, SERPINB6, SERPINB9, SERPINE1, SERPINE2, SERPINF1, SERPING1, SERPINH1, SERPINI1, SERTAD1, SERTAD2, SERTAD3, SERTAD4, SESN1, SESN2, SESN3, SET, SETBP1, SETD1A, SETD1B, SETD2, SETD3, SETD4, SETD5, SETD6,
SETD7, SETD9, SETDB1, SETDB2, SETMAR, SETX, SF1, SF3A1, SF3A2, SF3A3, SF3B1, SF3B2, SF3B3, SF3B4, SF3B5, SF3B6, SFI1, SFMBT1, SFMBT2, SFN, SFPQ, SFR1, SFRP1, SFRP2, SFRP4,
SFSWAP, SFT2D1, SFT2D2, SFT2D3, SFTPA1, SFTPA2, SFTPB, SFTPD, SFXN1, SFXN2, SFXN4, SFXN5, SGCD, SGCE, SGF29, SGIP1, SGK2, SGK3, SGMS1, SGMS2, SGO2, SGPL1, SGPP1, SGPP2, SGSH,
SGSM1, SGSM2, SGSM3, SGTA, SGTB, SH2B1, SH2B2, SH2B3, SH2D2A, SH2D3A, SH2D3C, SH2D4B, SH2D5, SH3BGR, SH3BGRL, SH3BGRL2, SH3BGRL3, SH3BP5, SH3BP5L, SH3GL1, SH3GL3, SH3GLB1, SH3GLB2, SH3KBP1, SH3RF2,
SH3RF3, SH3TC1, SH3TC2, SH3YL1, SHANK2, SHARPIN, SHB, SHBG, SHC1, SHC3, SHC4, SHD, SHF, SHISA8, SHISAL2A, SHKBP1, SHLD1, SHLD2, SHMT1, SHMT2, SHOC2, SHOX2, SHPK, SHPRH, SHQ1,
SHROOM1, SHROOM3, SHTN1, SIAE, SIAH1, SIAH2, SIDT1, SIDT2, SIGLEC1, SIGLEC10, SIGLEC17P, SIGLEC6, SIGLECL1, SIGMAR1, SIK2, SIK3, SIKE1, SIL1, SIM2, SIMC1, SIN3A, SIN3B, SINHCAF, SIPA1, SIPA1L1,
SIPA1L3, SIRAL1, SIRAL2, SIRPA, SIRT1, SIRT2, SIRT3, SIRT4, SIRT5, SIRT6, SIRT7, SIT1, SIVA1, SIX4, SIX5, SIX6, SKA1, SKA2, SKA3, SKAP1, SKAP2, SKI, SKIDA1, SKIL, SKINT1L,
SKOR1, SKP1, SKP2, SLAIN2, SLAMF1, SLAMF6, SLAMF7, SLAMF8, SLBP, SLC10A3, SLC10A4, SLC10A7, SLC11A1, SLC11A2, SLC12A2, SLC12A4, SLC12A5, SLC12A6, SLC12A9, SLC14A1, SLC14A2, SLC15A4, SLC16A1, SLC16A11, SLC16A13,
SLC16A14, SLC16A4, SLC16A5, SLC16A6, SLC17A5, SLC17A6, SLC17A8, SLC17A9, SLC18A1, SLC18A3, SLC18B1, SLC19A1, SLC19A2, SLC19A3, SLC1A1, SLC1A2, SLC1A3, SLC1A4, SLC1A5, SLC20A1, SLC20A2, SLC22A11, SLC22A12, SLC22A14, SLC22A15,
SLC22A23, SLC22A24, SLC22A4, SLC22A5, SLC23A2, SLC23A3, SLC25A1, SLC25A10, SLC25A11, SLC25A12, SLC25A13, SLC25A14, SLC25A15, SLC25A16, SLC25A17, SLC25A19, SLC25A2, SLC25A20, SLC25A21, SLC25A22, SLC25A23, SLC25A24, SLC25A25, SLC25A27, SLC25A28,
SLC25A3, SLC25A30, SLC25A32, SLC25A33, SLC25A34, SLC25A35, SLC25A36, SLC25A37, SLC25A38, SLC25A39, SLC25A4, SLC25A40, SLC25A41, SLC25A42, SLC25A43, SLC25A44, SLC25A45, SLC25A46, SLC25A5, SLC25A5-AS1, SLC25A51, SLC25A53, SLC25A6, SLC26A1, SLC26A10P,
SLC26A11, SLC26A2, SLC26A3, SLC26A5, SLC26A7, SLC26A8, SLC27A1, SLC27A2, SLC27A4, SLC29A1, SLC29A2, SLC29A3, SLC2A1, SLC2A13, SLC2A3, SLC2A4, SLC2A4RG, SLC2A5, SLC2A7, SLC2A8, SLC30A1, SLC30A10, SLC30A2, SLC30A5, SLC30A6,
SLC30A7, SLC30A9, SLC31A1, SLC31A2, SLC33A1, SLC33A2, SLC34A1, SLC35A1, SLC35A2, SLC35A3, SLC35A4, SLC35A5, SLC35B1, SLC35B2, SLC35B3, SLC35B4, SLC35C1, SLC35D1, SLC35D2, SLC35D3, SLC35E1, SLC35E2A, SLC35E2B, SLC35E3, SLC35F2,
SLC35F4, SLC35F5, SLC35F6, SLC35G1, SLC36A1, SLC36A4, SLC37A2, SLC37A3, SLC37A4, SLC38A1, SLC38A10, SLC38A2, SLC38A5, SLC38A6, SLC38A7, SLC38A8, SLC38A9, SLC39A1, SLC39A11, SLC39A12, SLC39A13, SLC39A14, SLC39A2, SLC39A3, SLC39A4,
SLC39A6, SLC39A8, SLC39A9, SLC3A2, SLC40A1, SLC41A1, SLC41A2, SLC43A1, SLC43A2, SLC44A1, SLC44A2, SLC44A5, SLC45A3, SLC46A3, SLC48A1, SLC49A3, SLC49A4, SLC4A1, SLC4A11, SLC4A1AP, SLC4A2, SLC4A7, SLC4A8, SLC50A1, SLC52A1,
SLC52A2, SLC52A3, SLC5A1, SLC5A10, SLC5A11, SLC5A3, SLC5A5, SLC5A6, SLC5A8, SLC60A2, SLC61A1, SLC66A1, SLC66A1LP, SLC66A2, SLC66A3, SLC67A1, SLC67A2, SLC6A13, SLC6A19, SLC6A4, SLC6A6, SLC6A8, SLC6A9, SLC71A1, SLC71A2,
SLC75A1, SLC7A1, SLC7A11, SLC7A13, SLC7A3, SLC7A5, SLC7A5P1, SLC7A5P2, SLC7A6, SLC7A6OS, SLC7A7, SLC7A8, SLC8A2, SLC8B1, SLC9A1, SLC9A2, SLC9A3, SLC9A3-OT1, SLC9A5, SLC9A6, SLC9A7, SLC9A7P1, SLC9A8, SLC9B1, SLC9B2,
SLC9C1, SLCO3A1, SLCO4A1, SLCO5A1, SLEAR, SLF1, SLF2, SLFN11, SLFN12L, SLFN13, SLFN5, SLIRP, SLIRP-OT1, SLITRK4, SLITRK5, SLK, SLMAP, SLMO2-ATP5E, SLTM, SLU7, SLX1B, SLX4, SLX4IP, SLX9, SMAD2,
SMAD3, SMAD4, SMAD5, SMAD5-AS1, SMAD6, SMAD7, SMAGP, SMAP1, SMAP2, SMARCA1, SMARCA2, SMARCA4, SMARCA5, SMARCAD1, SMARCAL1, SMARCB1, SMARCC1, SMARCC2, SMARCD1, SMARCD2, SMARCE1, SMC1A, SMC1B, SMC2, SMC3,
SMC4, SMC5, SMC6, SMCHD1, SMCO1, SMCO4, SMCR8, SMDT1, SMG1, SMG5, SMG6, SMG7, SMG7-AS1, SMG8, SMG9, SMIM10, SMIM11, SMIM12, SMIM13, SMIM14, SMIM15, SMIM19, SMIM20, SMIM22, SMIM26,
SMIM29, SMIM3, SMIM45, SMIM5, SMIM7, SMIM8, SMN1, SMNDC1, SMOX, SMPD1, SMPD2, SMPD3, SMPD4, SMPD5, SMPDL3A, SMPDL3B, SMS, SMTN, SMU1, SMURF1, SMYD2, SMYD3, SMYD4, SMYD5, SNAI1,
SNAI2, SNAI3, SNAP23, SNAP29, SNAP47, SNAPC1, SNAPC2, SNAPC3, SNAPC4, SNAPC5, SNAPIN, SNAR-A10, SNAR-A11, SNAR-A14, SNAR-A3, SNAR-A4, SNAR-A5, SNAR-A6, SNAR-A7, SNAR-A8, SNAR-A9, SNAR-B1, SNAR-B2, SNAR-C4, SNAR-E,
SNAR-G1, SNAR-G2, SNCG, SND1, SND1-IT1, SNF8, SNHG1, SNHG10, SNHG11, SNHG12, SNHG15, SNHG20, SNHG29, SNHG3, SNHG32, SNHG4, SNHG5, SNHG6, SNHG7, SNHG8, SNHG9, SNIP1, SNORA10, SNORA11B, SNORA13,
SNORA14A, SNORA14B, SNORA15, SNORA16A, SNORA16B, SNORA17A, SNORA17B, SNORA20, SNORA21, SNORA24, SNORA25, SNORA26, SNORA27, SNORA2B, SNORA31, SNORA32, SNORA37, SNORA3A, SNORA41, SNORA44, SNORA48, SNORA50C, SNORA52, SNORA53, SNORA57,
SNORA6, SNORA61, SNORA62, SNORA64, SNORA65, SNORA67, SNORA68, SNORA69, SNORA70, SNORA70D, SNORA71A, SNORA71B, SNORA71D, SNORA71E, SNORA72, SNORA74B, SNORA78, SNORA7A, SNORA7B, SNORA80B, SNORA80E, SNORA84, SNORA9, SNORC, SNORD10,
SNORD101, SNORD102, SNORD103C, SNORD104, SNORD105, SNORD110, SNORD12, SNORD12B, SNORD12C, SNORD138, SNORD15A, SNORD15B, SNORD17, SNORD18A, SNORD1A, SNORD1B, SNORD1C, SNORD2, SNORD21, SNORD22, SNORD24, SNORD25, SNORD26, SNORD27, SNORD28,
SNORD31, SNORD32A, SNORD33, SNORD34, SNORD35A, SNORD35B, SNORD36A, SNORD36C, SNORD37, SNORD38A, SNORD38B, SNORD42A, SNORD42B, SNORD43, SNORD44, SNORD45A, SNORD45B, SNORD45C, SNORD46, SNORD47, SNORD48, SNORD49A, SNORD49B, SNORD4A, SNORD4B,
SNORD50A, SNORD50B, SNORD51, SNORD52, SNORD54, SNORD55, SNORD56B, SNORD58C, SNORD59A, SNORD6, SNORD60, SNORD61, SNORD65, SNORD68, SNORD7, SNORD70, SNORD72, SNORD73A, SNORD73B, SNORD74, SNORD75, SNORD76, SNORD77, SNORD78, SNORD79,
SNORD80, SNORD81, SNORD87, SNORD88A, SNORD88B, SNORD88C, SNORD89, SNORD92, SNORD93, SNORD96B, SNORD99, SNRK, SNRNP200, SNRNP25, SNRNP27, SNRNP35, SNRNP40, SNRNP48, SNRNP70, SNRPA, SNRPA1, SNRPB, SNRPB2, SNRPC, SNRPD1,
SNRPD2, SNRPD3, SNRPE, SNRPF, SNRPG, SNTA1, SNTB1, SNTB2, SNU13, SNUPN, SNURF, SNW1, SNX1, SNX10, SNX11, SNX12, SNX13, SNX14, SNX15, SNX16, SNX17, SNX18, SNX19, SNX2, SNX20,
SNX21, SNX22, SNX24, SNX25, SNX27, SNX29, SNX3, SNX30, SNX33, SNX4, SNX5, SNX6, SNX7, SNX8, SNX9, SOAT1, SOAT2, SOCS1, SOCS2, SOCS3, SOCS4, SOCS5, SOCS6, SOCS7, SOD1,
SOD2, SOD3, SOFU1, SON, SORBS1, SORD, SORT1, SOS1, SOS2, SOST, SOSTDC1, SOWAHA, SOWAHB, SOWAHC, SOWAHD, SOX12, SOX18, SOX2, SOX2-OT, SOX21, SOX4, SOX5, SP1, SP110, SP140,
SP140L, SP2, SP3, SP4, SP5, SP6, SP8, SPA17, SPACA3, SPACA4, SPACA5, SPACA6, SPACA9, SPAG1, SPAG16, SPAG17, SPAG4, SPAG5, SPAG5-AS1, SPAG8, SPAG9, SPARC, SPART-AS1, SPAST, SPATA12,
SPATA13, SPATA16, SPATA2, SPATA20, SPATA22, SPATA24, SPATA25, SPATA2L, SPATA33, SPATA4, SPATA6, SPATA7, SPATC1L, SPATS1, SPATS2, SPC24, SPCS1, SPCS2, SPCS3, SPDL1, SPDYC, SPECC1, SPECC1L, SPEF2, SPEG,
SPEM2, SPEN, SPEN-AS1, SPG11, SPG21, SPG7, SPHK1, SPHK2, SPIC, SPICE1, SPIDR, SPIN1, SPIN2B, SPIN4, SPINDOC, SPMAP1, SPMIP3, SPMIP4, SPMIP6, SPOUT1, SPRING1, STEEP1, STMP1, STN1, STUM,
SVBP, TAFA2, TASL, TASOR, TASOR2, TEDC1, TEDC2, TEKTIP1, TENT2, TENT4A, TENT4B, TENT5A, TENT5B, TENT5C, TENT5D, TESMIN, THAP12, TIMCC, TIMM29, TLCD3B, TLE5, TLNRD1, TMEM131L, TMEM250, TMEM266,
TMEM267, TMEM268, TMEM273, TMEM277P, TMEM94, TMT1A, TNFRSF10A-DT, TOGARAM1, TOGARAM2, TOP6BL, TRAPPC14, TRIR, TRMO, TSLIG2, TSLIG3A, TSLIG3B, TSLIG3C, TSPOAP1, TWNK, UQCC4, UQCC5, UQCC6, USF3, UTP25, UTP4,
VCF1, VCF2, VEGFD, VIRMA, VMA22, VPS26C, VPS35L, VPS50, VSIR, WASHC2C, WASHC3, WASHC4, WASHC5, WDCP, WHRN, XTBD1, YJU2, YWHAH-AS1, ZBED11, ZBED8L, ZFTA, ZFTRAF1, ZNF22-AS1, ZNF473CR, ZNG1A,
ZNG1C, ZNG1E

Gene list: ZNF384
zinc finger protein 384. This gene encodes a C2H2-type zinc finger protein, which may function as a transcription factor. This gene also contains long CAG trinucleotide repeats that encode consecutive glutamine residues. The protein appears to bind and regulate the promoters of the extracellular matrix genes MMP1, MMP3, MMP7 and COL1A1. Studies in mouse suggest that nuclear matrix transcription factors (NP/NMP4) may be part of a general mechanical pathway that couples cell construction and function during extracellular matrix remodeling. Alternative splicing results in multiple transcript variants. Recurrent rearrangements of this gene with the Ewing's sarcoma gene, EWSR1 on chromosome 22, or with the TAF15 gene on chromosome 17, or with the TCF3 (E2A) gene on chromosome 19, have been observed in acute leukemia. A related pseudogene has been identified on chromosome 7. [provided by RefSeq, Apr 2011] (NCBI Entrez Gene Database, 171017)
Link: http://www.ncbi.nlm.nih.gov/gene/171017
